Transcription factor: FOXJ3 (forkhead box J3)
Species: Homo sapiens
Database: ChEA3 tissue library, innate immunity
Content: genes co-expressed with the factor in samples of this tissue

Co-expressed genes (300):
YBX1, RLF, SQLE, ADCY8, DCAF12L1, AR, ZFP69B, XAGE1B, ZMPSTE24, XAGE1A, BHLHE22, SATB2, PRR16, PEX5L, PRR32, CDK6, NBPF4, PCDHB6, PPFIBP1, CAP1, NFYC, AGT, MAGEB2, PINLYP, MTSS1,
SP9, CTD-2620I22.2, DYNLT5, C3orf80, NOMO1, TWIST1, CSPG4P13, INAVA, ZC3H11A, TMTC1, ZNF117, OTX1, LRRC3B, NKX2-4, CMYA5, KDM4A, ERLIN2, CYP19A1, SPATA31F2P, SPATA31F3, SYNCRIP, PCDHB8, ROBO4, TDO2, PRRC2C,
SHANK1, TRIT1, TTC29, GLUD2, CACNA1E, WDR26, CDK19, RAB3GAP2, KNOP1P1, NKX6-1, EIF4G2, NRG1, HMGA1P1, FOXE1, PKDCC, ATP8B2, SLC20A2, UCN2, HDAC9, SMAP2, PCDHGA11, ADAMTS8, NTSR1, SGIP1, HMGA1,
PTPRK, TMEM184C, TRPM8, IGFBP3, ZNF280A, ISM1, GABRR2, RAB11FIP5, PCM1, OLA1, ALX4, RFX7, KCNQ4, PCDH20, SYNJ2, RGS13, RFX8, MEIOB, ULBP2, BARX1, NOMO3, WWC2, SPOCK1, RIMS3, COL9A2,
MYO6, SHOX2, PABPC4, CTPS1, ADAMTS15, CDK20, KIF21B, DMRT3, FAM216B, FOXL2, DUSP9, RP11-726G23.10, AC255361.1, SPNS2, KLHL38, KRR1, CITED4, PPP1R2P4, PHLDA1, YBX1P1, SCAF8, SYT3, SLC39A14, SPRY2, DCAF10,
ZFP69, SH3RF1, CARS1P2, CAPRIN2, CSDE1, ZFR, ZFP91, GABRG2, HYOU1, TMEM215, ANKRD11, SZT2, CCL21, ZNF146, EI24, ALKAL1, ASH1L, SEC63, NT5C1A, FAM91A3P, MDN1, EPRS1, RNASEH1P1, UBR5, DMRT2,
HS2ST1, VAV3, EIF4G3, MSL3B, RP5-1052I5.2, WDR3, BPNT2, CEP170, HDGF, SLC20A1, DNM1, BMP8B, BCLAF1, TBX18, TUT7, PNISR, POU4F2, PFKFB4, SLC2A1, P3H1, BX842568.2, AHCTF1, DUSP7, RTL3, RP11-3J10.7,
TKTL1, ERMAP, SLTM, SPATA9, ASS1, TOMM20, LANCL3, SMARCA2, LRP8, PRRC2A, ENTR1P2, MORF4L2, PAK2, ADAM17, NBPF22P, TSHZ1, MED1, NKX3-2, RPL7L1, RP11-550F7.1, CCAR1, ANKRD17, PRPF38A, OSBP, PHF20L1,
MTHFD1L, HUWE1, SEZ6L2, IRGQ, GPATCH8, NT5E, NOS2, ZNF644, PRAME, TCERG1, TCF12, VIRMA, GTF3C1, TRIM13, U2SURP, PRDM13, RPRD2, LATS1, S100A16, RPRD1A, ILF3, LARP1, MYSM1, SMARCC1, STARD4,
USP7, TASOR, CSPG4, WT1, SPA17, CBL, RP11-347H15.1, PRPF38B, ZMYM4, BRD10, FOXD1, UST, ACACA, ZNF684, KHDC4, USP34, GON4L, UBA2, ZRANB2, GATAD2B, EP400, PTGS1, UBXN7, GRIN2D, PCDHGC3,
CHSY1, NF1, PHF10, PRDM10, CSPP1, ASAP2, SLC25A36, DDX17, GGTLC4P, MAP3K7CL, PABPC1, LARS1, KAT6A, BRD2, POLR3D, TEAD1, DOCK6, USP49, KLHL5, TMPRSS11F, APOC2, GPC3, RRP15, RNMT, FOXP2,
MFSD2A, CNOT6, COL6A1, DPF3, SFPQ, SOCS7, SETD2, UBXN2B, CHRM3, MED13L, SLC35E1, CALN1, PPT1, MBTD1, TTC17, NAP1L1P1, XPO1, TAF1, MTND2P28, RADX, SASH1, PPP4R3B, HBS1L, SON, HMGCR
